Organism: Xenopus laevis
Source: Alliance of Genome Resources disease annotations
Evidence codes: IEA electronic annotation

Associated genes (2):
- pax3.L (paired box 3 L homeolog): implicated via orthology, IEA based on PAX3 (Hsa)
- pax3.S (paired box 3 S homeolog): implicated via orthology, IEA based on PAX3 (Hsa)

Disease: Waardenburg syndrome type 3
A Waardenburg syndrome characterized by upper limb anomalies, congenital hearing loss, dystopia canthorum and pigmentation anomalies of eyes, hair, and skin that has material basis in heterozygous or homozygous mutation in the PAX3 gene on chromosome 2q36.
Identifier: DOID:0110949
Synonyms: Klein Waardenburg syndrome; Waardenburg syndrome, type III; Waardenburg syndrome with upper limb anomalies; WS3
Parent terms: is a Waardenburg syndrome
